# Retinoblastoma

Organism: Homo sapiens
Source: Enrichr library Rare Diseases GeneRIF Gene Lists
Set type: genes associated with a disease
Resource: https://www.ncbi.nlm.nih.gov/gene/about-generif

Genes (101):
- ABCB1 (ATP binding cassette subfamily B member 1)
- AHR (aryl hydrocarbon receptor)
- AKT1 (AKT serine/threonine kinase 1)
- AR (androgen receptor)
- ARID4A (AT-rich interaction domain 4A)
- ATM (ATM serine/threonine kinase)
- AURKB (aurora kinase B)
- BCL2 (BCL2 apoptosis regulator)
- BIRC5 (baculoviral IAP repeat containing 5)
- BMI1 (BMI1 proto-oncogene, polycomb ring finger)
- BRAF (B-Raf proto-oncogene, serine/threonine kinase)
- BRCA1 (BRCA1 DNA repair associated)
- CASP8 (caspase 8)
- CCNA2 (cyclin A2)
- CCND1 (cyclin D1)
- CCND2 (cyclin D2)
- CCND3 (cyclin D3)
- CCNE1 (cyclin E1)
- CDH1 (cadherin 1)
- CDK1 (cyclin dependent kinase 1)
- CDK2 (cyclin dependent kinase 2)
- CDK4 (cyclin dependent kinase 4)
- CDK6 (cyclin dependent kinase 6)
- CDKN1A (cyclin dependent kinase inhibitor 1A)
- CDKN1B (cyclin dependent kinase inhibitor 1B)
- CDKN2A (cyclin dependent kinase inhibitor 2A)
- CDKN2B (cyclin dependent kinase inhibitor 2B)
- CDKN2C (cyclin dependent kinase inhibitor 2C)
- CREBBP (CREB binding lysine acetyltransferase)
- CRX (cone-rod homeobox)
- DEK (DEK proto-oncogene)
- DNMT1 (DNA methyltransferase 1)
- DRD4 (dopamine receptor D4)
- E2F1 (E2F transcription factor 1)
- E2F2 (E2F transcription factor 2)
- E2F3 (E2F transcription factor 3)
- E2F4 (E2F transcription factor 4)
- EGFR (epidermal growth factor receptor)
- EP300 (EP300 lysine acetyltransferase)
- ERBB2 (erb-b2 receptor tyrosine kinase 2)
- ESR1 (estrogen receptor 1)
- EZH2 (enhancer of zeste 2 polycomb repressive complex 2 subunit)
- FOXM1 (forkhead box M1)
- FZR1 (fizzy and cell division cycle 20 related 1)
- HDAC1 (histone deacetylase 1)
- HIF1A (hypoxia inducible factor 1 subunit alpha)
- HRAS (HRas proto-oncogene, GTPase)
- IL6 (interleukin 6)
- ILK (integrin linked kinase)
- KDM5A (lysine demethylase 5A)
- KDM5B (lysine demethylase 5B)
- KIF14 (kinesin family member 14)
- KRAS (KRas proto-oncogene, GTPase)
- LMNA (lamin A/C)
- MAPK1 (mitogen-activated protein kinase 1)
- MAPK14 (mitogen-activated protein kinase 14)
- MDM2 (MDM2 proto-oncogene)
- MDM4 (MDM4 regulator of p53)
- MIR106B (microRNA 106b)
- MIR34A (microRNA 34a)
- MKI67 (marker of proliferation Ki-67)
- MTOR (mechanistic target of rapamycin kinase)
- MYBL2 (MYB proto-oncogene like 2)
- MYC (MYC proto-oncogene, bHLH transcription factor)
- MYCN (MYCN proto-oncogene, bHLH transcription factor)
- NFKB1 (nuclear factor kappa B subunit 1)
- NOTCH1 (notch receptor 1)
- PAX6 (paired box 6)
- PCNA (proliferating cell nuclear antigen)
- PHB1 (prohibitin 1)
- PIK3CA (phosphatidylinositol-4,5-bisphosphate 3-kinase catalytic subunit alpha)
- PIK3R3 (phosphoinositide-3-kinase regulatory subunit 3)
- PLK1 (polo like kinase 1)
- PRDM2 (PR/SET domain 2)
- PRMT5 (protein arginine methyltransferase 5)
- PSMD10 (proteasome 26S subunit, non-ATPase 10)
- PTEN (phosphatase and tensin homolog)
- RAF1 (Raf-1 proto-oncogene, serine/threonine kinase)
- RB1 (RB transcriptional corepressor 1)
- RB1CC1 (RB1 inducible coiled-coil 1)
- RBBP4 (RB binding protein 4, chromatin remodeling factor)
- RBBP6 (RB binding protein 6, ubiquitin ligase)
- RBBP7 (RB binding protein 7, chromatin remodeling factor)
- RBBP8 (RB binding protein 8, endonuclease)
- RBBP9 (RB binding protein 9, serine hydrolase)
- RBL1 (RB transcriptional corepressor like 1)
- RBL2 (RB transcriptional corepressor like 2)
- SERPINB2 (serpin family B member 2)
- SKP2 (S-phase kinase associated protein 2)
- SMARCA4 (SWI/SNF related BAF chromatin remodeling complex subunit ATPase 4)
- SMARCB1 (SWI/SNF related BAF chromatin remodeling complex subunit B1)
- SP1 (Sp1 transcription factor)
- STAT3 (signal transducer and activator of transcription 3)
- TERT (telomerase reverse transcriptase)
- TGFB1 (transforming growth factor beta 1)
- TMPO (thymopoietin)
- TP53 (tumor protein p53)
- TP73 (tumor protein p73)
- UHRF1 (ubiquitin like with PHD and ring finger domains 1)
- VEGFA (vascular endothelial growth factor A)
- ZEB1 (zinc finger E-box binding homeobox 1)
